# Timm17b

Organism: Mus musculus
Source: miEAA, miRTarBase mature

microRNAs (13):
- mmu-miR-129-1-3p
- mmu-miR-129-2-3p
- mmu-miR-129-5p
- mmu-miR-1896
- mmu-miR-28b
- mmu-miR-28c
- mmu-miR-3064-5p
- mmu-miR-3085-3p
- mmu-miR-3110-5p
- mmu-miR-3470b
- mmu-miR-5101
- mmu-miR-5125
- mmu-miR-5133
